endocytic patch (GO:0061645)
Saccharomyces cerevisiae, YeastEnrichr library GO Cellular Component 2018

Set type: genes annotated to a Gene Ontology cellular component

Genes (56):
APP1, GTS1, INP51, ARK1, LSB3, ABP1, ENT4, SLA2, ARP3, MYO3, SWF1, BZZ1, ACT1, AIM21, VRP1, TDA2, CAP2, EDE1, COF1, SRV2, RVS167, ABP140, YSC84, INP53, YPP1,
BSP1, LSB1, LDB17, LSB5, TWF1, PIN3, YAP1802, AIM3, SLA1, SCD5, PAN1, YAP1801, VPS1, ENT3, PRK1, CRN1, BBC1, SAC6, END3, CHC1, LAS17, AIP1, RGD1, CAP1, AIM7,
INP52, SYP1, MYO5, RVS161, FKS1, SCP1
